ENT5
Saccharomyces cerevisiae, YeastEnrichr library PPI Hubs BioGRID 2018

Set type: interaction partners of the named gene

Genes (55):
ANK1, APL2, APL4, ATG1, ATG14, BDF2, BUD14, CCR4, CHC1, CHS3, CLC1, CRM1, DHH1, DML1, ELF1, ENT3, ERB1, FMP40, FUS3, GGA2, GPH1, GPP2, HBS1, HCA4, IMA1,
IWR1, JJJ1, LSB3, MAL12, MAL32, MAM33, MET6, NAP1, NPL3, NPT1, OTU2, PDI1, PEP12, PTK2, SKA1, SKI2, SKI3, SKI8, SPT16, SSB1, TDA3, TIF11, TPK1, UBP15, URN1,
VPS27, YCK1, YCK2, YLR125W, YUH1
